Disease: Weill-Marchesani syndrome 2
Species: Xenopus tropicalis
Database: Alliance of Genome Resources disease annotations
Description: A Weill-Marchesani syndrome that has material basis in heterozygous mutation in the FBN1 gene on chromosome 15q21.
Identifier: DOID:0061274
Synonyms: GEMMS; GEMSS Syndrome; Glaucoma, Ectopia, Microspherophakia, Stiff joints, Short stature syndrome; Glaucoma-Lens Ectopia-Microspherophakia-Stiffness-Shortness Syndrome; WEILL-MARCHESANI SYNDROME 2, DOMINANT; Weill Marchesani syndrome, autosomal dominant
Parent terms: is a Weill-Marchesani syndrome; is a autosomal dominant disease; is a glaucoma; is a arthropathy; is a Ectopia Lentis; is a Growth Disorders
Evidence codes: IEA electronic annotation

Associated genes (1):
- fbn1 (fibrillin 1): implicated via orthology, IEA based on FBN1 (Hsa)
